Factor: CG6813 (uncharacterized protein)
Species: Drosophila melanogaster
Database: GTRD 18.06
Method: at least one ChIP-seq meta-cluster of the factor in the promoter, -1000 to +100 bp from the transcription start site

Bound genes (56):
AMPdeam Apoltp asRNA:CR44512 CG13501 CG13743 CG14853 CG16762 CG16956 CG17349 CG2187 CG31174 CG31431 CG3376 CG34355 CG34417 CG42784 CG42815 CG43850 CG45064 CG45065 CG4829 CG5541 CG7330 Chs2 Drip
Dys fru Gs2 hebe Hexo2 Hnf4 Kah Kal1 lncRNA:CR44082 lncRNA:CR44263 lncRNA:CR44276 Mad mir-9378 Msr-110 Obp99b org-1 OtopLa pip ppk11 ppk16 prage Ptpmeg2 rdgC sdt Spn
Svil Syx4 Tob trio tRNA:Ile-AAT-1-9 Tsp5D
